Organism: Homo sapiens
Source: Harmonizome dataset GO Biological Process Annotations
Set type: biological process
Association: gene-biological process associations from curated gene annotations
Measurement: association by literature curation

Genes (9):
ALB C9 CAMP CTSG ELANE MBL2 NCF1 TREM1 TUSC2

Set: killing of cells in other organism involved in symbiotic interaction
Any process mediated by an organism that results in the death of cells in a second organism, where the two organisms are in a symbiotic interaction. (Gene Ontology, GO_0051883)
Link: http://amigo.geneontology.org/amigo/term/GO:0051883
